Organism: Homo sapiens
Source: Probes & Drugs

Targets (15):
- AAK1 (AP2 associated kinase 1): inhibitor; biochemical pActivity 6.1
- ADCK1 (aarF domain containing kinase 1): inhibitor; biochemical pActivity 5.81
- AURKA (aurora kinase A): inhibitor; biochemical pActivity 6.35
- AURKB (aurora kinase B): inhibitor; biochemical pActivity 6.42
- BMP2K (BMP2 inducible kinase): inhibitor; biochemical pActivity 5.94
- DDR1 (discoidin domain receptor tyrosine kinase 1): inhibitor; biochemical pActivity 5.87
- DDR2 (discoidin domain receptor tyrosine kinase 2): inhibitor; biochemical pActivity 6.03
- FLT3 (fms related receptor tyrosine kinase 3): inhibitor; biochemical pActivity 6.97
- FLT4 (fms related receptor tyrosine kinase 4): inhibitor; biochemical pActivity 6.96
- KDR (kinase insert domain receptor): biochemical pActivity 6.0
- PIK3CA (phosphatidylinositol-4,5-bisphosphate 3-kinase catalytic subunit alpha): inhibitor; biochemical pActivity 6.7
- PLK4 (polo like kinase 4): inhibitor; biochemical pActivity 5.88
- RET (ret proto-oncogene): inhibitor; biochemical pActivity 6.51
- TGFBR2 (transforming growth factor beta receptor 2): inhibitor; biochemical pActivity 6.02
- TNK1 (tyrosine kinase non receptor 1): inhibitor; biochemical pActivity 6.1

Compound: GW830365A
